GO term: spectrin
Species: Bos taurus
Database: Gene Ontology annotations
Description: Membrane associated dimeric protein (240 and 220 kDa) of erythrocytes. Forms a complex with ankyrin, actin and probably other components of the membrane cytoskeleton, so that there is a mesh of proteins underlying the plasma membrane, potentially restricting the lateral mobility of integral proteins.
Identifier: GO:0008091
Parent terms: is a protein-containing complex; part of cortical actin cytoskeleton
Aspect: cellular component
Evidence codes: IEA electronic annotation

Genes annotated directly: part of, IEA (6):
PRKCB, SPTA1, SPTB, SPTBN1, SPTBN2, SPTBN4
